Organism: Homo sapiens
Source: Human Phenotype Ontology gene annotations

Genes with this phenotype in their diseases (1):
- ZP2: oocyte maturation defect 6 (OMIM:618353)

Phenotype: Thin zona pellucida
Reduced thickness of the zona pellucida.
Identifier: HP:0020157
Parent terms: is a Abnormal zona pellucida morphology
